# S1P4 pathway

Organism: Mus musculus
Source: NCI-Nature Pathway Interaction Database, Enrichment Map gene sets
Note: members projected from human orthologs

Genes (13):
- Mapk1 (mitogen-activated protein kinase 1)
- Gnai2 (G protein subunit alpha i2)
- Mapk3 (mitogen-activated protein kinase 3)
- Gnao1 (guanine nucleotide binding protein, alpha O)
- Gna13 (guanine nucleotide binding protein, alpha 13)
- Rhoa (ras homolog family member A)
- Gnaz (guanine nucleotide binding protein, alpha z subunit)
- Gna12 (guanine nucleotide binding protein, alpha 12)
- S1pr5 (sphingosine-1-phosphate receptor 5)
- Plcg1 (phospholipase C, gamma 1)
- S1pr4 (sphingosine-1-phosphate receptor 4)
- Gnai1 (G protein subunit alpha i1)
- Gnai3 (G protein subunit alpha i3)
